Organism: Homo sapiens
Source: miEAA, NPInter mature

microRNAs (15):
hsa-miR-615-3p, hsa-miR-564, hsa-miR-145-3p, hsa-miR-3137, hsa-miR-1301-3p, hsa-miR-1179, hsa-miR-506-3p, hsa-miR-125b-5p, hsa-miR-1184, hsa-miR-1299, hsa-miR-124-3p, hsa-miR-378a-3p, hsa-miR-4280, hsa-miR-198, hsa-miR-4309

microRNA set: BCKDK
